# ATF3 (activating transcription factor 3) (part 7 of 8)

Organism: Homo sapiens
Source: GTRD 20.06
Method: at least one ChIP-seq meta-cluster of the factor in the promoter, -1000 to +100 bp from the transcription start site

Bound genes, continued:
KMT5B, GREB1L-DT, RELCH, FAM234B, ABCD3, PFKL, TMEM185A, CSGALNACT2-DT, THOC6, SPCS1, CREBBP, C21orf58, THAP12P8, TFAP4, LINC02724, CIT, GGH, CCHCR1, LOC102723701, STRAP, ZNF660, C4orf33, ENSG00000268173, BEST3, LINC03033,
FNDC3B, PKP4-AS1, ENSG00000254067, ZZZ3, RAB6B, ZNF25, PCDHAC1, E2F6, AP5B1, ERVK3-1, ENSG00000272734, COL6A4P1, SNX33, LARGE1-AS1, CGB2, DZANK1, ZMYM5, UBQLN1, KLHL42, MRPL44, AC137735.1, NAA30, DKK1, BPHL, RPL34P27,
C9orf40, MYL6B, GMFB, AC107294.3, B4GALT2, ABCC11, GRB2, AC145423.3, ENSG00000258384, ENSG00000228002, ENSG00000249311, BCORL1, BTC, JTB, GRM8, ARHGAP12, MIR4734, MIPEP, AP4S1, ZNF607, PLEKHG2, LINC00898, HEXIM1, MIOS, UCN2,
ZFP82, HAND2-AS1, IPPK, PJA2, ZC3HC1, HSD17B8, CLEC3B, CCDC138, ENSG00000177822, OXSR1, NAA15, LINC01016, ENSG00000226886, DDX43P3, AC069185.1, ACO1, AL358472.4, ZNF610, ENSG00000248925, ENSG00000255734, NIPA2, TENT2, ANKRD55-AS1, TEX26-AS1, PEX11G,
PCMT1, FRMD4B, PMFBP1, PHPT1, PLEKHB1, ERICH5, LINC-PINT, ENSG00000259700, AC012150.1, MIR199A1, TSSK6, ZNF180, ASS1, LAMTOR5, LINC00934, SLC35F5, TEX36-AS1, EXOC3L1, RNU6-1244P, TRAF3, ENSG00000279859, TTTY14, ARHGEF26, TMEM263, AC096920.1,
CYP17A1-AS1, DOCK3, ENSG00000236442, ENSG00000251079, CTBP2, ENSG00000263620, ENSG00000262304, RASGRP2, RRS1-DT, ZMAT2, LINC01569, GABRE, KBTBD6-DT, DUSP14, ENSG00000260669, ENSG00000270248, TTLL4, RNF227, CLEC4E, TRIM6-TRIM34, ENSG00000279476, STX1A, CYRIA, FAM78A, FXYD3,
ENSG00000270433, RPRD1B, SLC25A5, C1QBP, GTF3C6, FAM185A, FASTKD3, CARD11, RIPK4, ENSG00000270797, ARHGAP19-SLIT1, TMEM171, NAV2, ENSG00000231909, NPPC, ENSG00000237039, BFSP1, MRFAP1, HNF4A-AS1, B4GALT5, ACTG1P25, RFX5, AP000347.2, USP12, SPDYA,
ENSG00000234340, ASPSCR1, CDPF1, ENSG00000237580, ENSG00000258615, AC007656.2, LINC00668, LOC124904686, PNMA8C, AC084346.1, APOO, CLDN3, SVIP, ENSG00000278736, ENSG00000274836, ANKAR, NDUFAF2, ICAM1, LINC02226, PBLD, ENSG00000256966, MDK, NPIPB2, API5, FZD8,
ENSG00000213697, ENSG00000237784, GRK6, ENSG00000116957, ARHGEF19, REG4, AC067817.1, LOC101928894, CD164L2, NCKIPSD, IQCE, LYPD1, ADAMTS3, DPY19L3-DT, RHBDL3, LINC02652, ARPC5, STRN4, HS2ST1, ZNF475, GJB2, MTOR, COL13A1, AC008738.5, MYCBPAP,
ENSG00000281162, CPM, RPS5, UGT2B4, FCHSD2, ADAMTS14, SLC37A2, OSGIN2, ENSG00000256950, ETFRF1P1, MAP2K6, NPL, LETMD1, PANK3, YAE1-DT, THAP5, PDE4DIPP6, BLMH, TYMS, LOC105376944, RALGAPA2, SNORD114-23, KIFBP, ANKRD28, AQP4,
KLRK1-AS1, PIK3R5, IVD, FEM1C, RPL10P15, MIR9500, LOC127814295, AC104389.2, DIAPH3-AS1, DPP3, YIPF3, PHKB, AGPAT4, ASL, RNU7-84P, SERTAD3, PALD1, SORBS1, LOC100505782, CD276, RPL7AP65, CORO7-PAM16, ENSG00000248996, RNU6-821P, RNU7-74P,
CSNK1G2, BCAP29, DMKN, PTGR2, TBCCD1, UBE2S, OAZ3, DUS1L, ZNF641, ADAM33, ZNF135, DONSON, HAX1, CD55, CMTR2, TFB1M, CCDC121, NDUFS4, GIPC2, TRAPPC10, SULT4A1, SLC7A4, POLN, KHDC4, TXNDC17,
MBNL3, MIR4536-1, CNNM2, CHRNB1, CTNND1, RTN4RL1, SAP30BP-AS1, SGPP1, SUPT16H, ENSG00000220734, SLC44A2, C19orf12, ZFP57, SNX15, TMEM209, RPS20P33, ENSG00000254244, ENSG00000228685, PDXP-DT, LINC01229, ENSG00000227706, RAI14, LINC01366, MIR4766, PBX2,
ANKIB1, PPP2CB, ZNF321P, AC124066.1, PALB2, APBA1, BPNT2, SPRING1, HEMGN, RNA5SP463, F2R, MIR25, PAX6, AC025423.1, MIR4531, JPH1, ENSG00000261761, SHQ1, ENSG00000225938, KIZ, ANKH, RCC2, TM9SF4, POLRMT, ENSG00000280440,
IL1RN, ALS2CL, NRBP1, MEIG1, AL158152.2, NOP9, DENND6B, CLEC2B, ENSG00000256083, EHBP1L1, FAAP20, TCN2, BTN2A3P, DIABLO, RPL26L1-AS1, DGKQ, PRDX4, CEP20, LRIG3, UNC50, COPS8, CTU1, AC025766.1, AC114776.1, ENSG00000228265,
ENSG00000281420, PET100, ENSG00000278918, TRAPPC3, PARD6B, GOLGA4-AS1, ENSG00000263934, ENSG00000271380, ADPRHL1, SLC6A15, ZNF37A, ENSG00000280002, LOC124900431, RTL8A, ANKRD36B, KLHDC9, EXPH5, AHNAK, ENSG00000266604, RNU1-8P, UXT, CWC15, CAPZA2, LOC100421468, ZNF653,
ATG9B, TXNDC11, ENSG00000225727, CYP3A43, COX7A2L, ENSG00000140650, CEP170, CIMAP1B, CEP70, HMGCLL1, ENSG00000251802, LOC102724594, SMARCAL1, ENSG00000270673, TMEM9, TEX55, PSMG3, ENSG00000248861, DNAAF9, ENSG00000266933, ENSG00000279799, MID1, DPM1, SNAP29, PIGP,
AC005840.2, TRIM25, H3P18, LIFR, TUBB4A, LINC02642, PEX13, RRAGA, IGHV3-41, BAHD1, RNF186, LOC124904890, ENSG00000261832, ICA1L, XIST, ENSG00000275646, PRKCB, GPAM, AL162724.1, MNMIP1, ADRM1, MTMR12, CHST5, IQUB, NOMO3,
ENSG00000258675, MRPL19, TRAF6, ZNF222, CYB5R2, ZDHHC18, PTPRF, ENSG00000280671, ENSG00000270069, NUP50-DT, SNX30-DT, AC009163.6, SNORD115-41, CD44-DT, BPGM, TSPAN2, ECEL1P2, ZNF785, UBE2D4, HTR5A, IL21R, MED29, PYY, RABGEF1, TRABD,
UBE3C, BAIAP2L1, EIF4G3, NAB2, UNC80, ENSG00000223723, ERCC6L, MEOX2, TBCEL, ADNP2, SCMH1-DT, PCSK5, SASH3, MALL, SNX29, MIR942, LTB4R2, ZNF84-DT, RANBP9, AC027335.1, ATP6V1FP1, OTUD5, FOXJ3, FILIP1, ENSG00000256742,
ST6GAL2, COX4I2, TEX261, MICAL2, RASAL2-AS1, EIF2A, AL356441.1, TLR6, ENSG00000162840, BICDL2, ENSG00000213032, ENSG00000228839, UBIAD1, ENSG00000275630, DNAJC2, IFI6, NUDT16L1, SDE2, PRIMPOL, SIPA1L3, SNTG1, C11orf24, ENSG00000280139, AC007405.3, TPX2,
TRMU, RASAL3, TOPORS, PIM2, TTC28-AS1, ENSG00000278419, FOXF1, EPS15, FBLN5, ENSG00000250343, TLL2, LINC01149, XPO6, AC091271.1, ENSG00000253695, B4GALT6, LOC107984643, TMUB1, AP003900.1, ZNF687, FBLN2, LRPAP1, SLC22A23, AC007493.2, DIRC3,
PSMB10, NFATC2IP, TSR3, LINC01627, LINC02583, FAM174C, SCAMP2, ENSG00000214041, RECQL, AVEN, BCL7B, SCMH1, RPL37, TRAF4, HYMAI, LINC00941, GALNT11, ZNF276, NSMF, FHDC1, ZNF37BP, ZNF444, NMD3, PRKD2, H2BC13,
CACFD1, ENSG00000258101, ITGA5, RNF25, TEDC2, ACSF3, TRMT1, NOP16, AL033384.1, ETV2, ENSG00000251187, ENSG00000254265, GLUD1P2, REEP3, ZER1, LOC124900188, LINC00682, EFEMP2, EIF2S2, LRP12, ENSG00000226822, ENSG00000263063, BFSP2, CTSZ, RRN3P1,
USP5, TRPC4AP, RNU6-933P, ZNF543, PCMTD1, S100A11, AC114401.1, RNU1-2, ANKS3, EIF3G, CIB4, ROM1, PRDM10, RPL37AP9, PRUNE2, SRCAP-AS1, MID1IP1, TNFRSF10A-DT, AC109460.1, ZNF195, COA5, ASB2, RNF212B, CDK5RAP1, DEK,
TNK2, NAXD, ECHDC2, RNF207, ENSG00000278957, ENSG00000249590, MOSPD1, ARL8A, ASIC1, ENSG00000242759, COMMD5, NDUFS2, ENSG00000249679, MIR4726, UBE2E1, UCP1, ABTB2, LINC00942, ENSG00000249623, G6PD, TRAF7, AL109933.1, ENSG00000272162, FDFT1, NEURL1-AS1,
MEPCE, MYO5A, CPED1, AP002478.2, FCGRT, SFSWAP, SNRPF, C12orf57, EDRF1-DT, ENSG00000282870, GDAP1L1, GTPBP4, PELO, LOC124900322, ENSG00000228404, NBPF25P, ENSG00000253721, BLOC1S5, IQSEC3P2, BAIAP2, SMAD2, ENSG00000199691, VTCN1, PRDM8, ZNF3,
AC108751.4, CTPS1, GDPGP1, NPY, PHACTR4, HIVEP3, ENSG00000254699, PTK2B, LPAR3, B2M, SARS1, CDC7, PLEKHA6, ENSG00000249249, OXCT2P1, TBC1D24, LINC01634, SCUBE1, SCARNA13, PLAT, DDX59-AS1, MTND5P31, RTTN, HMOX2, LINC00862,
ATP10D, PMM1, ZC3H12C, ITGB2-AS1, RBAK-RBAKDN, IGSF9B, ENSG00000214812, GLA, AFP, GABARAPL3, VMP1, TARM1, IL18RAP, TAOK3, TNS4, AL512288.1, ENSG00000267178, COQ2, FZD7, AC005381.1, ARID1A, RN7SL684P, GSTT4, NTAN1, YKT6,
ATP4A, LOC105369908, CBFB, ENSG00000233613, SLX4IP, ADCY9, RNU6-40P, ENSG00000229612, SAMSN1, ENSG00000279243, ENSG00000238290, DENND2A, SEC23B, H2BC2P, PADI6, AC138466.1, PLAAT2, ENSG00000235072, DHDH, ZNF566, AL021707.6, ALCAM, AACS, ENSG00000230061, MRPS26,
GTSE1-DT, SFXN2, CTHRC1, TOX4, AMT, NUDT12, TMIGD1, ZC3H3, CREB3L2, SNCG, LRP3, RNU6-430P, FAAH2, SYN2, GSK3B, ST3GAL6, ENSG00000280152, TFPT, COQ10A, ZNF808, ZFP69, TIMELESS, CFAP276, AMER3, TXNDC12,
RNU6-390P, ETNK2, SLC4A1AP, FAM131A, CD200, ENSG00000227227, JMJD7, LOC100422513, ARMC9, TMEM167B, AC016526.4, ENSG00000260209, AL683813.1, LOC101927259, NEURL2, RBFOX1, TMEM51-AS1, SYTL1, ZBTB21, ENSG00000273571, AKAP6, VSIG10, ADAM9, NFAT5, ZNF583,
TIPE1, UBL7-DT, UQCR11, AC007663.3, MTFMT, SLC39A8, ENSG00000258633, PTPN4, CSK, TRIM68, NFATC1, SMARCD2, ZNF500, SOS2, LIG1, ENSG00000279480, RSRC1, HCFC1, DRAP1, MIR4483, LRCH3, FANCE, LINC02145, PPA2, RNF141,
LYZL6, ENSG00000238173, RBBP4, SMARCA5, WNT9B, SERGEF, CLDN2, AIMP2, ACTE1P, GCK, ENSG00000242242, SLC38A5, ENSG00000276784, METTL8, RNF223, C1RL-AS1, SHE, AL365181.4, TMC7, ENSG00000242267, DNAAF8, SMTNL2, ABRAXAS1, ENSG00000254607, SAP30-DT,
LOC124904522, UBE2D3, C3orf52, MIR27A, RCC1L, SPC24, ZEB1-AS1, SOCS7, RNU1-6P, ENSG00000258086, MYZAP, NFE2L1, SLC24A3, ENSG00000269476, RNF157-AS1, LOC101927847, CSTA, ZNF76, NUDT21, ENSG00000251405, AGAP2, POP1, ENSG00000258215, APC2, NUP50,
RNF19A, APOBEC3D, EPN2, COMTD1, ROR1, CHAF1A, BRI3BP, BNIP3P1, AC008406.3, ENSG00000236021, LARP1, ZNF439, AL035045.1, IL17RB, UXT-AS1, VAMP3, SLC25A21, AL049597.2, ZFHX3-AS1, MDP1, AC048341.2, LINC00570, NEDD4L, LENG1, ENSG00000230154,
FDX2, IFNGR1, PEX6, UTP3, HES2, AL645608.1, AC108681.1, MFSD2A, GON4L, KPNA7, RAET1E-AS1, ENSG00000217805, SENP1, TMEM179B, TXLNA, H4C4, ENSG00000276680, LRMDA, AP005901.2, C8orf88, SPOCK2, ENSG00000258691, MIR455, MTMR2, AC008655.1,
ZNF691-DT, FGFR1OP2, GRAP2, CCDC63, TMPO, ITPK1, ENSG00000275069, MIOX, MPDU1-AS1, LINC00324, DCTN6-DT, FBXO8, FOXD3, NDUFB4, CFHR4, PFAS, ZNF232, FAM50B, DCAF4, TXNDC16, AC020658.3, CCDC92B, LIF-AS1, PPP3CB-AS1, CDK15,
CENPU, RPL3L, SNRPA, ENSG00000231703, WWP2, ENSG00000237653, SCAND1, GCC2-AS1, LINC00958, KCNQ2, ENSG00000248101, ENSG00000228420, RBAK, AC109309.1, AGT, ENTPD7, SLC30A7, LRRC46, AFAP1, P3H2-AS1, ENSG00000273269, ACTMAP, PURG, ENSG00000271029, CTIF,
MED25, PCTP, ISG15, PRKAR2B, ACOX2, CEP104, SLC1A3-AS1, EMC8, STXBP4, CDKN1B, GNB5, YTHDC2, MIR6080, PIK3CD-AS2, CSDC2, MARCHF6-DT, AL355810.1, TRPC6, FAM169A, RBM33-DT, ENSG00000233995, KMT2C, SPATA18, ADAM10, UXS1,
PDGFD, CCDC9, FOSL2-AS1, CEP135, FAM133A, SYT12, SUCLG2-DT, ENSG00000257135, ENSG00000181741, FOXC1, ENSG00000169084, ENSG00000280311, AL022322.1, VGLL2, PROM2, AL136360.2, DTD2, PARP2, YY2, LRP5L, RETREG3, ENSG00000237888, AC009812.1, BARD1, EMG1-1,
CCNYL1, VPS11, RNA5SP242, PRSS27, ATP6V1G1, WEE2-AS1, PDP2, METTL15, RPN2, ENSG00000270090, DHX57, CWF19L2, ARMC1, ENSG00000254554, MIR3646, ENSG00000273184, GSPT1, ENSG00000174977, LRRN2, DDA1, RPS8, DTX4, RN7SL735P, MIR4665, AC074099.1,
HELT, H3C11, PPP1R9A, BUD13, CHN1, MARCKS, GPR87, FAM89B, ARHGEF7, MAP7D3, POLG, FAM110A, PRPF38A, DYNLT2, JAK1, WNK3, BZW2, EXO1, RIPOR3-AS1, AC090527.3, OXCT1, ENSG00000254091, ADH5, WASHC2A, MT-TE,
ATAD2, NR2F2, POLDIP3, AL049536.1, CYP2T1P, MIR3178, PDRG1, NMNAT3, ENSG00000226472, ENSG00000280046, RAB17-DT, MTM1, PARD6A, ARTN, DPH6, AK5, GPR85, AC243967.3, ZNF462, NDUFAF6, LILRA4, UGT8, ENSG00000260018, NPAT, ENSG00000267375,
EFEMP1, SLC12A4, BCL6B, TRIM28, ENSG00000273217, TFCP2, RHOBTB3, ENSG00000236005, SERHL2, NCOA6, CHSY3, WDR25, PIGW, INKA2, SACK1E, LINC01831, SLC41A2, AC020659.2, IGF2BP2, AL136172.1, CREG1, ENSG00000230910, LINC02499, PDHA1P1, ENSG00000273154,
SH3BGRL, AC015819.2, OR7E159P, TRMT44, ENSG00000280138, RPL31P43, ENSG00000264289, AGTPBP1, SEC22A, CPSF7, ULK2, NUDT15, CRABP1, MRPS27, RN7SKP129, AC063923.2, SACK1A, NDUFB6, SCG5, HSD17B1-AS1, FBXO41, ETFA, NCSTN, C19orf73, SLC23A1,
NPHS2, MRPL10, PSMB1, ENSG00000254638, GTSF1, FRG1BP, MRFAP1L2, ENSG00000279140, MIR3196, LINC01840, TMEM220, PIP5K1B, RN7SL380P, ENSG00000229052, FKBP15, PCYT1A, RBX1, FAM117B, SNORD114-21, LOC101928093, ATP5MC1, CLTA, RNU6-953P, TRMT2A, VPS39,
CCNE1, CCDC88C-DT, MYPOP, ENSG00000224144, PHKA1, SLC20A1, HK2, RFC2, ICE1, SYPL2, RFK, CLEC2D, SLC1A4, AC026401.2, EFCAB7, PFN4, BTBD8, ENSG00000230258, AMIGO2, TMX4, TMEM41A, ENSG00000237373, ENSG00000237234, BDKRB1, TCEAL1,
RAB3C, CSNK1A1P1, FUCA1, ENSG00000225675, LOC105370941, TAF1D, AFF4, NCKAP5, AMZ1, CHMP2B, PRICKLE3, AC008429.3, H3C4, GZF1, PSMC5, ENSG00000258665, ENSG00000224728, LINC02009, PEDS1, IFT22, NFIA, LOC124900409, RELN, TPM1, ZNF316,
ENSG00000249967, EMC1-AS1, MAN1A1, PKN3, ORAI2, CCDC167, RDH13, TMEM38A, RNA5SP206, MIR6853, LOC284798, AC079336.1, TBKBP1, ABHD15, ARHGAP44, FAM76A, GFER, PRDX6, SH2D7, SUCLG2, ALG5, FNTB, ENSG00000267475, SIGLEC15, MIR210HG,
MIR548X2, ZBTB9, UBN2, ENSG00000227799, LHX6, ENSG00000267322, AC034102.7, CDK7, EIF2AK1, AQP3, AXDND1, SERINC5, AC010980.1, ANP32AP1, ENSG00000269514, ZNF223, ENSG00000226419, RPAP1, HINT3, ENSG00000272410, GLOD4, PAPSS1, VTI1B, ENSG00000267750, ZBTB11,
ADCY6-DT, LINC00652, RF02164, PIGB, CCND3, FAR2, ENSG00000279394, AC006435.3, DDIT4, EOLA2-DT, NAA16, RPS27L, SKA1, EAF1, DCUN1D1, ENSG00000227248, ERMAP, CCP110, ENSG00000272752, NUF2, ENSG00000264655, ZNF41, CXXC4, AC084116.1, PPIAP17,
FANCD2OS, LINC00520, LINC01999, LINC01134, ZNF267, LATS1, AIMP1, CPEB2-DT, DKK4, GLI1, ENSG00000223117, FAM86B1, AP000350.5, F9, RERGL, C3orf86P, ENSG00000063587, PIK3R5-DT, ZNF10, SQSTM1, PBRM1, RNA5SP22, ENSG00000196096, HCG27, LRRFIP2,
DAP-DT, ZDHHC3, ENSG00000271071, RASGEF1C, TROAP, ZNF529, DLL1, MAL2, RPL30, AC008250.2, NUP107, MIIP, ITGA7, AC099541.1, SLC25A20, PHOSPHO1, ENO1, AMPH, ABCC2, RPS2P1, AC084864.1, HHIP-AS1, ENSG00000277598, PIBF1, RNA5SP155,
SLC14A1, FGFR2, GRIP2, RNASE4, PTGES3L, UBE2V2, MIR378D2HG, ENSG00000239500, ACOT8, TCTN3, NDRG1, ENSG00000253653, TLE5, FAM13A, AC098850.2, NIPAL4, SMG1P5, LOC124905013, MIR3180-4, KANSL1, MYO1A, AC022596.2, KRT5, RAB11FIP1, C1orf87,
ENSG00000213228, TIMM8B, STX1B, EEF1AKMT3, ZDHHC12, CASP9, SART1, NDUFA2, AC007731.3, RAD23B, PLXNB1, HS3ST1, PCMTD2, MAN1B1-DT, LILRA1, QRFPR, AL360181.1, ZNF711, RNU7-195P, PNISR, HUS1, NAA20, TTC38, MRPS5, FCRLA,
CNOT1, PDGFA, EXOSC8, PPP1CB, FKBP1B, COQ9, ENSG00000242675, CYP1A1, CDC42SE1, RPS27A, FGD4, LINC02331, ENSG00000265818, DNAJB11, CHD2, ZNF510, WDR26, EFCAB6, ATG12, RNU6-757P, KLHL22, LINC01585, LACC1, DCTD, TUBB6,
PARP8, ENSG00000270593, CDH4, ASCC3, TPRG1LP1, ENSG00000205361, WDR70P1, TSPAN12, ENSG00000251378, CYP19A1, TCF7L2, SIRT1, ELL2, DIP2B, DRC2, TMEM208, AC063965.1, PFKP, EPC1-AS1, ENSG00000278958, SHROOM1, ARMC7, NR0B2, PHF8, CDT1,
SLC35C1, LOC392436, CEP57L1, ANP32E, STAT3, ENO2, POLR3F, CAMK4, NEB, MAX, AC010205.1, HAGHL, AL121985.1, BCAT1, ENSG00000200832, WASF3, SYN1, MEF2A, LOC101927609, TRIM46, ACVR2B-AS1, RNU6-263P, NOD2, ENSG00000254854, ENSG00000251483,
NDEL1, ST6GALNAC4, RBM6, KRT42P, RAB29, ENSG00000253125, ENSG00000267239, AGAP11, ARHGAP11B-DT, AC110769.2, CDK12, ENSG00000236341, ANKRD40, ZNF24, COL8A1, SLC2A8, ENSG00000271680, MRGPRX6P, CRHR2, ANKRD16, CRAMP1, NCF4, LINC00229, MTND3P6, CFAP53,
DNAJC11, ZNF212, COQ7, AC139493.2, ZNF217, DCST2, CYP2B6, RASSF1, PDGFA-DT, SERPINI1, NCAPG, GPR132, CLDN5, AC016738.1, GPR160, ARFGEF2, P2RX5, LYRM7, SLC36A4, IFI27L1, CXADR, ZNF428, TOE1, ENSG00000279363, ENSG00000229938,
CBR4, CAB39L, SUCO, MSTO1, SEL1L3, RESF1, SLC25A4, DDX50, SLC26A6, ZNF582-DT, RNU6-285P, SMIM20, AP006333.1, AL596244.1, DEPDC7, ENSG00000241990, C6, HSPB6, ENSG00000251209, ENSG00000259088, STARD13, RASAL1, AC009495.3, ENSG00000249755, SF3A1,
PSEN2, NUDT4, ENSG00000214210, CWC22, GPR157, C21orf91, AC068790.2, GRID1-AS2, ENSG00000237553, RFC4, PDZD8, AC106789.1, DUT, GP6, DIRAS3, SLCO5A1-AS1, LINC02643, ENSG00000234017, MYO9B, RN7SL443P, ITGB1BP1, PAEP, GAS5, MTCL2, PTS,
ENSG00000272869, COMMD6, SND1, XPOTP1, ANKHD1, TGS1, ENSG00000236818, CLU, ARCN1, BCL9, ZNF236, FIG4, CLMN, LLPH, MIER2, UQCC4, ALMS1, ENSG00000233737, IFI27L2, C10orf88B, SLC39A7, ZNF384, TGFB2, IFT122, RDM1,
FCHO1, MXI1, ENSG00000220506, ENSG00000283155, ARSJ, BAX, ENSG00000277108, NEK1, ZFAND2B, ZFYVE1, GRB7, ENSG00000234775, CCDC120, ENSG00000224312, AC017104.1, PCOLCE, ENSG00000249740, PPIG, ENSG00000260549, TMEM254, SH3RF1, LRCH4, PEPD, ATP5MC2, TRIM47,
ANKRD63, ENSG00000258897, AL353150.1, NR1I2, CBX5, SUFU, RPS23P3, DDX19B, ENSG00000280560, DMTN, DENND4A, GJB3, AL512598.1, Z99943.1, CAMK1, TSPAN5, SLAIN2, SNAPIN, CDNF, RRP1B, VPS28, CYP51A1, AC084809.1, VMA12, ENSG00000132204,
GALNT15, ZBTB24, RN7SL1, ZFP69B, VTA1, NDUFAF7, MBD5, BBS4, SANBR, SLC25A31, ENSG00000264300, CFAP96, RNA5SP429, CLDN12, AL354813.1, MIR4795, PPM1E, ENSG00000272714, HAT1, LINC00607, ENSG00000229989, LRP1, PRDM16-DT, DENND1C, KLC2,
ABCB7, GADD45B, DERA, ENSG00000262728, TXNRD1-AS1, CXCL8, NPC1, EPAS1, DIDO1, ZNF143-AS1, SLC39A14, TIMM22, PPP1R3D, LOC124903422, MYO1D, CFAP61, ENSG00000270316, RASSF3, ENSG00000255966, CNOT6L, C1orf56, SIDT2, AP001172.2, CPAP, ENSG00000272647,
RBM14, ENSG00000273299, C1S, STX2, DYNLT4, UGDH, ENSG00000277013, TMEM161A, ENSG00000259161, TLK2, FCMR, CTSS, AL451042.1, MIR4500HG, SUV39H2, MRAS, GNAI1, ACY1, GPR183, LINC00861, ENSG00000234494, ENSG00000223815, IPO13, AC026458.2, ENSG00000260622,
PALS1, TAB1, ZNF106, RNU6-728P, AC008073.1, ADSS1, AL139288.1, PIN1-DT, ZNF689, SLC25A53, ENSG00000204055, RNU1-47P, CCDC47, ENSG00000236957, SAMD3, LINC01947, VNN1, VMAC, KBTBD2, DYNLL2, CYTOR, PRR5L, LINC02168, GIPC3, JAG1,
PIGF, RPL18, UBAP1, CDK13, EPHX1, AC231533.1, GLI4, MEGF8, RSPH9, ENSG00000229291, LINC01781, ENSG00000250995, SLC22A5, ENSG00000254860, GRID2IP, LSS, NR2C2, ENSG00000254454, VPS26B, GLCE, CRPP1, TRAPPC13, PRPF4, AC087164.1, ENSG00000279935,
RNA5SP488, ENSG00000178596, PDLIM1, MORF4L2, RN7SL30P, AC010632.1, ENSG00000255231, EBP, BRSK1, MIR5698, ENSG00000215790, SLC60A2, STAG3L3, ECPAS, ENSG00000228589, GYS2, SAXO6, BCYRN1, GFM1, CMTM3, AKNAD1, RNF145, LOC100420765, LINC02965, ENSG00000182257,
ENSG00000279940, HK1, LGI1, C11orf71, AKT3, DUX4L17, CHST15, ZNG1B, RNU6-1301P, ENSG00000196826, ZMYND10, TMEM170A, GSTM4, NARS2, LTBP3, TGFBR1, ATF7-NPFF, MFGE8, SSTR1, KDM1A, FIS1, AC090952.2, IQCN, ZNF668, ENSG00000272967,
PDLIM3, ENSG00000230695, ENSG00000260342, FZD2, NDST1, TRIP4, NOX4P1, CD22, EMX1, LHX2, PLCB3, ZNF252P-AS1, ENSG00000226860, PAX8, COX4I1, PLXNA2, RUNX1T1, AREL1, MATCAP1, AL132857.1, AC010325.2, NTN1, TBX2, AP001178.1, SAMHD1,
AL627230.4, TMEM156, TADA2A, NOL4L, ENSG00000273272, GOSR2, TEX19, CLIC2, AL138831.2, ENSG00000227038, LARP1B, FBXL14, RNA5SP383, AP1AR, ACSS3, TRPV4, ENSG00000225226, BLNK, RNF19B, SPINK2, AOPEP, ENSG00000248668, METTL16, ENSG00000215440, KDM4D,
AC087623.1, ENSG00000225574, SLC38A9, IFFO2, MTUS1-DT, FBL, AC004637.1, AC131159.1, HOXC9, ZC2HC1B, HLA-G, ACADVL, SCARNA2, ITGA4, HAS3, PLA2G4D, CCZ1, GPBP1, PGP, TRMT2B, INTS1, ERI3, NDST3, MED22, DTWD1,
ENSG00000218586, POLR1A, LRRFIP1, ABCA3, PLEKHA5, PIN1, PYCR1, ENSG00000115239, ENSG00000231726, KLK8, SHOC1, RPL19, ATP8B2, ENSG00000260093, B4GAT1, ENSG00000263293, THYN1, RPGR, ENSG00000260650, DAB1, FAR1, CD248, AHCYL1, ABHD13, HSPA9,
GLIS1, TMEM59L, PRSS48, FASTKD5, SPAG17, ENSG00000226747, CDK6, CEP68, AC004672.2, ENSG00000186076, GCH1, C9orf72, MTARC2, HSD17B3, ENSG00000275645, AL451137.2, CDK14, LOC100421173, OSBPL1A, NFE4, PGS1, AKAP19, SLC2A10, AKNA, AC015802.4,
MISO1, ENSG00000279362, PLCG1, ZBTB4, LOC101927143, PLPP7, RPL5P28, USP7P1, IDH3G, MIR7973-1, GRB10, PPP1R36, TARDBP, SNAPC5, ENSG00000260101, RASA2, ENSG00000282836, IFI44L, LGI4, LOC124904963, MAPKAPK5, DCTN2, SSTR5, SMARCC1, TCOF1,
ENSG00000253133, FUBP1, EIF4G2, CYP46A1, CD96, ATAD3A, FAM199X, NOP56, PEBP1, COPG1, ENSG00000243403, VPREB3, SOX9-AS1, TMEM105, PKIB, SNHG7, CHODL, GIHCG, GPATCH3, AC022098.4, ZSCAN18, AC013565.3, EDN1, MPI, ODAPH,
SMYD2, NEK3, ZNF485, FGFRL1, ENSG00000236750, TMEM216, RTKN, MBTD1, ENSG00000232487, KLC4, MIR2276, TIMM21, DAB2IP, IMP3, SLC30A6, ENSG00000240477, IL12A, ARF1, ENSG00000253618, DNAJB6, RHAG, C17orf113, THBS2, FXYD2, PRDM6,
NR4A1, ENSG00000233850, CFHR5, DOP1A, RAB4B, ZNF554, OTUD4, KCNB1, ACCSL, ACAP2, MPST, ENSG00000279487, ATP2A1-AS1, SOWAHB, GRB14, ENSG00000220871, ASB11, UNKL, POLR1G, STXBP6, RUNDC1, ENSG00000185638, DHFR, ZNF441, PRMT1,
BID, OXCT2, UHRF2, ACAD9, RNU5E-6P, CETN2, LINC02997, POFUT2, KCTD13, RNU6-501P, PSMB8-AS1, GLYCTK, ASB13, ZNF367, EIF4A1P12, LINC00629, PTPRE, LINC02980, ENSG00000197912, GNAS, TEKT1, ENSG00000227644, ZNF227, DDX3X, ZNF542P,
TIMM17A, CACUL1, TPP2, STAT2, AL590666.1, MIA2-AS1, CTDSP1, KAT6B, AGO1, CROT, GPHRB, PACRG, AL139246.4, TMEM198, MPDZ, SNX16, ALG1L10P, UCKL1, AC100871.2, MTG1, P3R3URF, AP000769.2, SOX6, H1-9P, TAC3,
CADPS, TMEM60, NLGN1-AS1, NXT1, ARID2, MLH3, RNU1-38P, TUBA8, LOC124904542, ITGA6, ENSG00000233547, AC002310.2, MALRD1, PRPS1, SSBP4, KIAA1958, ARMC10, OXLD1, AC064805.1, TBC1D32, ENSG00000213128, SLAMF7, ENSG00000251682, STXBP5-AS1, AC005324.5,
AC007448.3, PHF2, ARHGEF6, CENPC, RBL1, ENSG00000224078, UFL1, AURKB, CCDC136, TTLL10-AS1, ENSG00000267517, NT5E, ZFAND1, IL1R2, RN7SKP192, GPS1, ABCG8, ATP5PO, ARF5, TBPL1, ENSG00000219491, GRN, ENSG00000233797, AL137009.1, NAPSA,
RAD51, TGFBR3L, ARFIP1, UBXN8, LOC105369187, RASL12, PRR29-AS1, HSPA2-AS1, PTGES2-DT, NUCB2, AL355075.4, TUBB4B, FKBP5, ENSG00000255432, ZNF767P, ZNF721, PRMT2, ENSG00000279320, NATD1, SNORD15A, YIPF1, PIM3, LINC02175, ZNF33A, WIZ,
AADAT, S100A6, KIAA1755, GSDMA, ENSG00000223897, CSP2, THRA, CDK1, ZRANB2, C1orf116, CISH, SOCS5, LOC646548, CCDC71L, ENSG00000223797, CHURC1-FNTB, GSDMC, ENSG00000226043, ENSG00000271430, GTSE1, IARS2, MDC1, AP003059.2, MCC, ENSG00000271180,
LOC100420096, PLSCR1, SNRPG, FOXJ2, CIAPIN1, H2AC11, AC015813.1, AC002456.1, NDUFA12, PGD, ENSG00000233720, SLC30A10, ENSG00000271474, SLC49A4, EDARADD, HOXA5, ZKSCAN5, LDLRAP1, ZNF766, TXLNG, ZNF460-AS1, TYROBP, APLP2, GCA, GK,
ATXN10, ENSG00000258415, PANX1, TTC22, GSTO2, LOC124901409, GOPC, MSH5-SAPCD1, ATE1, KRT17P6, SYNM, TNFRSF9, CSRP2, LINC02125, BSPRY, KDELR2, BCRP8, OSBPL9, TSPAN8, ENSG00000230295, ESAM, POMGNT2, MIR7976, MXD4, ENSG00000272146,
EPB41L4A-DT, HACL2, ANKRD9, TMEM233, ENSG00000283511, SNX10, EIF1AD, AC069148.1, ENSG00000276991, GTPBP6, AP5M1, SMPD3, SLC25A23, CLTC, ATP2A1, KRTAP2-4, ENSG00000217314, KCNJ16, PMEPA1, STX17, CTCFL, TRIM72, ZNF75D, RLIG1, BCO2,
RN7SL279P, MTMR4, FES, SLC25A13, ENSG00000233189, MAP2K4P1, STON2, SLC46A3, RTF2, CACNA1A, EPS15L1, WBP11, FUT8, WNK1, RTN3, STIMATE, ENSG00000235298, PCLAF, SEMA4F, ACTR2, C4orf36, ENSG00000283627, BATF, CYB561A3, CPSF4,
PKNOX1, FGFR4, AL683887.1, HILPDA, KDELR1, DSC3, AC084876.1, AP001062.2, AC021422.1, AC026202.2, TPM2, ENSG00000237352, LINC02541, SPRED2, CD34, LINC02762, RNU2-63P, REEP5, TYW3, GH2, CHMP3, BTNL9, ALKBH1, SAXO4, MIR181A2HG,
WDR83OS, TBC1D17, LOC124900399, TMEM191A, CDADC1, C2orf15, ISLR2, SPRYD4, CPEB2, AC145285.3, RAB3IP-DT, ARMCX3, OLMALINC, ITGA2, ENSG00000260352, MTFR2, NUFIP1, BDNF-AS, TRIML2, AC019197.1, SEC61A2, PLP2, ENSG00000280050, PSMG2, TBC1D22A,
GIMAP2, ADIG, CNGA4, ST6GALNAC6, RNA5SP89, WDTC1, IL36A, NUAK2, MRPS16, AL031848.2, ETNK1, AC087289.2, ENSG00000214289, ENSG00000229400, ACTR5, ENSG00000233871, LINC00632, SYCE3, LYPLA1, LGALS3BP, NETO2, FAN1, FLI1, KCTD2, ENSG00000260173,
ENSG00000283023, ARPC1B, RNF8, LINC01931, BICDL1, AC092143.2, CORO2A, ENSG00000247199, TRIM16L, SCD, ENSG00000267299, TBL3, LINC01273, KCNC2, DNAJC30, MBNL1, RNU6-570P, RNFT1, CERK, TTC23-AS1, WIPF2, VPS13D, KLF2, AC083801.2, AC093503.1,
OOEP-AS1, DSCC1, ENSG00000227758, COL1A2, PRRC1, ATG7, Z95114.4, SVIL-AS1, LOC105371712, MEGF9, FBXL6, ENSG00000235083, FMC1, DCUN1D5, MANCR, H2BC26, AC008735.1, KCTD7, AC012306.2, AC093459.1, COL17A1, RNU1-155P, ENSG00000272476, XIAPP3, RNA5SP219,
RPSAP45, AL161640.1, ENSG00000244649, CENPA, ZFX, SIAH2, ARHGAP28, FAM86FP, ZNF778-DT, CASC18, CHUK, FBXO16, CNPY4, TATDN3, AC018442.2, ENSG00000258611, CFAP206, ZIM2-AS1, MIR5087, ABCB9, ZNF346, CXCR4, LOC124900916, AC007998.4, CD47,
CLN8-AS1, PARP11, SPTSSB, NPM2, WDR33, ENSG00000278013, RND3, ARSK, GMPPB, MTND4LP3, AL356310.1, ANP32A, AL442125.2, RSAD1, DPYSL2, RASA1, COX20, ROMO1, KIF13B, FBXO7, TJP3, CYB5D2, KIAA1671-AS1, VAMP8, TOP1,
GATA3-AS1, ENSG00000254100, CEPT1, SNHG4, DDX39BP2, RHPN2, TXNDC5, MGST3, BACH2, CFL2, NSFL1C, INIP, ENSG00000280134, POU2F1, SAMD7, AC013652.2, SHPK, LOC101929268, ENSG00000237008, RAB20, RPL34-DT, ENSG00000262074, PPP2R3C, NES, RNF185,
MAPKAPK5-AS1, TCEAL7, AC120498.9, ENSG00000271853, Y_RNA, DYNC1LI2, ASAP2, ISL1-DT, MPRIP, MCU, RNF32-DT, ZNF341, SLC9A9, BMAL1, ENSG00000268790, NFRKB, TOGARAM1, TTC39A-AS1, NGDN, GOT1-DT, GRIK4, SEPTIN9, SNORA13, ENSG00000176933, ENSG00000263045,
DDX17, SLC9A8, IGF2, ACP3, ENSG00000280160, POPDC1, DOK1, RNU6-745P, CHRAC1, REV3L, ZNF44, ZNF133, ZNF879, CREB1, TGFBR3, MIR4470, SNX13, PSD3-AS1, PDCD11, PARK7, AL355303.1, SSTR2, LINC02742, RNU6-1013P, CCDC91,
SRP68P1, ARK2N, C11orf16, ARRDC3-AS1, CCR3, TBCD, FOXC2, ACAD10, AL353771.1, MAVS, TNS2-AS1, RAB17, MAD2L2, BEX2, ZNF445, RCC1, NINJ2-AS1, TGFBR2, PSMC4, UGT2B10, PLEKHA7, UVSSA, COPB2, FRAS1, SLC50A1,
FIP1L1, TSEN2, TBC1D28, MRPL54, PLAGL1, NFE2, ENSG00000266009, MRPS35, ENSG00000235290, TCP11, RNF126, RMND5A, RUVBL1-AS1, RPL12, SMARCA2, MTA1, ENSG00000242849, RNU6-564P, ENSG00000203397, PCDH19, TCF19, LRRC63, FUNDC1, SNORA78, AL392046.1,
CDC42EP3, RPAIN, RWDD3, AP003027.1, SUSD1, ENSG00000232912, DCUN1D3, LINC02831, UBE2J1, ENSG00000141979, LINC02274, GPR101, ENSG00000248511, RCAN2, ATG3, OSCAR, RHOG, LRRC52-AS1, NPRL3, LGALS12, AC104472.1, CFL1P8, STEEP1, RNF146, ZNF234,
FOXI3, AP001160.2, MIR4492, DTL, OCRL, SERBP1, GUCA2B, AC139530.1, MT1E, NDUFB2-AS1, NARF-AS2, MKNK1, ENSG00000280186, FRAT2, ENSG00000237786, ENSG00000275372, ZNF248, RNU6-566P, GPR19, BAZ2A, PALS2, RALGAPA1, WNT10A, NRBF2, THRAP3,
LRRC59, RPS2P6, SFPQ, COL4A4, CAPN12, PCSK4, OSMR, LTK, SUV39H1, SLC2A11, TM2D2, HPS1, ENSG00000215878, STON1, B3GNT2, ENSG00000228327, MFAP3, GRIN2A, BUB3, GATA2, MRPS22, TPST1, AC027307.1, CDKL4, LAMA5,
ABCB11, CACNA2D3, HYI, LOC101928782, CNKSR3, AC112907.3, SGSM3, RNA5SP207, AC016396.2, ANXA2, PPCS, ZNF324B, SLC25A39, ADD2, HSF4, ENSG00000164393, ENSG00000258728, TREML2, AL589990.1, RN7SL371P, ENSG00000213650, AC022201.2, PCLO, CYB561, WBP4
